GO term: regulation of systemic arterial blood pressure by ischemic conditions
Species: Homo sapiens
Database: Gene Ontology annotations
Description: The process that modulates blood pressure by the detection of carbon dioxide levels in the brain stem. Increased levels activate the sympathetic vasoconstrictor mechanism increasing the force with which blood flows through the circulatory system.
Identifier: GO:0001980
Synonyms: ischemic regulation of systemic arterial blood pressure
Parent terms: is a nervous system process involved in regulation of systemic arterial blood pressure
Aspect: biological process
Evidence codes: ISS sequence or structural similarity

Genes annotated directly (1):
- TNNI3 (troponin I3, cardiac type): involved in, ISS
